mRNA cleavage stimulating factor complex
Bos taurus, Gene Ontology annotations

A protein complex required for mRNA cleavage but not for poly(A) addition.

Identifier: GO:0005848
Parent terms: is a mRNA cleavage factor complex
Aspect: cellular component
Evidence codes: IEA electronic annotation

Genes annotated directly (2):
- CSTF1 (cleavage stimulation factor subunit 1): part of, IEA
- CSTF3 (cleavage stimulation factor subunit 3): part of, IEA
